Gene set: increased body weight
Species: Homo sapiens
Database: Harmonizome dataset GWASdb SNP-Phenotype Associations
Link: http://jjwanglab.org/gwasdb/gwasdb2/gwasdb2/go_trait/HP:0004324
Set type: phenotype
Association: gene-phenotype associations by manual GWAS curation
Measurement: genetic association by data aggregation from genome-wide association and other genetic association studies

Genes (1420):
BCHE, FTO, ABO, NUP93, CETP, APOC1, F7, RSPO3, LDLR, TBX15, BDNF, TFAP2B, ACKR1, LPL, ABI2, LIPC, NRXN3, DNM3, RAPH1, BDNF-AS, ZPR1, ADAMTS9-AS2, APOA5, BUD13, CELSR2,
GCKR, RNPEP, GIPR, CYP20A1, SH2B1, MAP2K5, NBEAL1, POC5, CARF, GNAT2, TRIM66, NECTIN2, ICA1L, ZNRF3, CADM2, WDR12, SUGP1, VWF, LINGO2, ABCB11, KCNMA1, PRKCH, NISCH, IZUMO1, CD36,
G6PC2, BBX, GPN1, HNF1A, CPEB4, SPATA31H1, PACS1, LEPR, ETV5, HOXB5, RMST, ZNF512, TNNI3K, FAIM2, RABEP2, FGF21, PAX5, HS6ST3, LHX2, RPTOR, WHRN, LIN28B, CDH18, RREB1, TSEN34,
MATK, ZZZ3, SEC16B, SPTSSB, ADCY9, CTSS, NCAM2, MTNR1B, PLCG1, MBOAT7, RASGEF1A, CARD9, ARHGAP11A, COL4A1, TMEM229B, MIR99AHG, PKHD1, GABRB3, NCSTN, CHRNA3, GCH1, ABCA1, MPRIP, GREB1, PCSK2,
CCDC77, KLKB1, ADGRD1, MOXD1, PATJ, CDH4, ZNF446, FCER1A, MTMR9, ANO10, ITGBL1, RABL3, SLC8A1, BABAM2, UGT2B7, HMGA2, NPC1, C8orf34, AGMO, SCNN1A, MDGA2, TBCE, DLGAP1, PDGFRL, CCR3,
TPH2, CWC27, CCND3, GPC5, GPC6, AUTS2, BTNL2, HBBP1, ZBED8, TENM4, UMODL1, SOX6, OPCML, PYROXD2, RSU1, SAMD13, DCC, CAMK2A, TAFA2, FARS2, SGCZ, SEMA5A, ERBB3, LOC100129620, CACNA2D1,
CAMK1D, MVB12B, HPS4, TTC28, LHFPL3, PCDH9, CSMD1, ACMSD, ITPR1, C16orf96, LOC146513, GDAP1, WWOX, RICTOR, SLC29A3, PRM1, SPOCK3, WDPCP, MACROD2, LNPK, LRRN4, SSU72, DSCAM, CLEC16A, MGMT,
FBXL7, MYH11, ANLN, TNR, SV2C, IGSF9B, SHANK2, DYNC1I1, SIPA1L1, NOTCH4, DAPL1, SLC4A1, SLC22A23, C2CD4C, ALPK1, EDIL3, PLEKHS1, KMO, NAP1L1, IFI16, CEP72, PPP1R12B, SPTB, BMP2, NMNAT2,
CCDC33, CHL1, CACNB2, EML6, NINJ1, SERPINA12, ARHGEF3, SEPTIN4, ICA1, PAK6, ITPR3, TUBGCP6, TOX, RFK, PRKAG2, OSMR, PPP2R3C, TSHR, MCM8, DNAJA3, GCNT1, CCDC169, MGAT1, MAST4, SCG3,
SRGAP1, EPB41L4A, SCG5, RIMS4, CLNS1A, NOX5, LARGE1, SLC36A4, MIPEPP3, ANKS1B, ASTN2, ADCY5, FUT2, EPHA6, SRSF10, EXT1, MAML2, TSBP1, CDH12, GLRX5, AP4B1, RBFOX1, MYO3B, MBOAT1, CSAD,
MAPK15, MAEA, ZC3H4, MXD3, ALLC, SHISA6, PVALB, RYR2, TENM2, TMC2, MYO10, TMEM82, RTN4R, DCTD, PLEKHG1, FSIP1, SPAG16, PKNOX2, SNRPN, NRF1, FGGY, TMEM178A, DENND3, ARPC2, IL1RN,
AATF, PKD2L1, NTM, PDE4D, BTBD8, TMEM132D, SLC39A11, WARS2, PDE8A, EXOC4, STAB1, MAGI3, FAM177A1, ZNF664, ZNF664-FAM101A, CCR2, TRIM63, SYT1, SAMD4A, EEPD1, DMRT1, DOCK8, TRAPPC9, NUP153, SORCS2, CCDC27,
PLGRKT, RPS6KB1, PKHD1L1, HMOX1, FLJ45872, ADCYAP1, MYO16, BACH2, RHPN2, WDR59, TACC2, NCKAP1L, ARHGEF10L, CRCT1, SLC25A48, PKP2, CYP2E1, NIPSNAP3B, POM121C, COLEC12, LOC284395, KBTBD11, LRFN2, TFPT, DPP10,
ESR1, CRACR2B, S100P, MAGI2, ANO2, PARD3, PTPN22, RSBN1, PHTF1, PEMT, SP140, EXD3, CUBN, PMS2P3, CLDN23, EIF4E3, PARP4, HLA-DQA2, TWF2, LOC100507002, PTPRG, SDK2, PDLIM5, ASIC2, VWDE,
TUBD1, PLXND1, PIGZ, MTOR, HTR7, KIAA1958, CTNND2, NACC1, SORBS1, ADSS2, UBXN11, MYO15A, FBXO47, RARB, UBE3A, OTUD7B, LAYN, EHF, EBF1, ACD, TM9SF2, SMYD3, IL1RAP, LRRFIP1, CFAP299,
TCF4, FBN2, PBX4, SLC28A3, MDFIC, CPT1A, DEUP1, PDZD2, ZBTB46, NIBAN1, XDH, KLHL36, DLC1, ORC3, PPM1H, ASZ1, CBS, ANO3, GTF2B, DPP4, LCT, RGS7, SLC35A1, WDFY4, SCFD2,
HPS1, TFIP11, TCERG1, DARS1, DCLK1, SOS2, MYO3A, STON2, ACOT11, PTPRR, PLOD2, KLHL29, RNFT1, GCK, CREG2, PFKP, NPM2, UNC5C, LHPP, RGS6, CLYBL, RFC5, RAD51B, HDAC7, GABRB1,
ARHGAP24, ACBD7, AK8, ZNF536, CRYBG2, TSC2, DPYSL5, RFTN1, CA8, CRYL1, CEP152, DSTYK, PSD3, SLMAP, PPARGC1B, ABCC9, SRL, FARP1, IFNGR2, HR, ZNF585B, BRAT1, TPTE2P1, PANK4, TMOD1,
PEPD, LMX1B, SMARCAD1, EP400, LDLRAD3, ASAP2, NPAS3, FGF14, TNRC6B, GPR151, MKLN1, SAMD4B, CAMK4, KSR2, NEB, LY86-AS1, PMS1, ABLIM1, LRRC7, FAM209B, RHOT1, CACTIN, KIF6, EVA1A, TRAPPC12,
ANKAR, ECE1, FCSK, HECW1, RADIL, GALNT13, TEX35, HMBOX1, KIF1C, SLIT1, TBL2, LOC150935, CELA1, PKN3, COX15, TGFBRAP1, NDUFA8, ANKRD16, CC2D2A, EDEM3, TREX1, PI16, ELAVL4, KLHL31, COL23A1,
POLD1, PHTF2, PILRB, SP110, CADM1, IL10RA, SLC24A3, ATP12A, ALKBH5, CLIP4, ARGFX, KCNQ3, ZFAT, FRMD3, MOV10L1, LPA, B3GAT2, ILF3, ANKS1A, KCNN3, NIPBL, ADORA3, HDAC9, RNFT2, URGCP-MRPS24,
NAV2, PCF11, PRKG1, BCAS3, TMEM45B, UBTD1, MPP7, FAM110A, NALF1, ENTREP2, TRUB2, ATP8B3, JDP2, BICC1, TPRN, PTPRD, BICD1, SLC25A2, GSG1L, GCN1, GAD2, CUTC, CDH2, DPT, KPNA3,
E2F3, ZFHX3, ENPP2, NRXN1, PHACTR2, IPMK, STIM2, MTUS2, BAIAP2L1, TMED9, FHDC1, NOX4, CTNNA3, TGFA, PALM2AKAP2, MRPS22, TIMP2, DLG2, ETS1, KIRREL1, RASEF, NLRP8, CDKAL1, NCEH1, LEMD2,
TTLL7, DCP1B, GRIA1, SLC30A8, UNC13A, KCNB1, RAB17, NXPH1, SQOR, SLC6A5, ECT2, SLCO3A1, DDX60L, PAK5, HCN4, NAV1, PTPRN2, VSIG10, MYB, ODAD2, GRID2, LOC728323, CMTM8, SHOC1, RORA,
RSBN1L, OTULINL, ILRUN, UVSSA, LDLRAD4, CCDC13, SPECC1, DST, CNTNAP4, TICRR, HPSE2, AFAP1L1, KDM8, SCRN1, FLJ33534, PUM3, OR5T3, ZNF470, GMDS, PIP4K2A, TBXAS1, ADGRV1, LPP, METTL15, GRM8,
LOC100507053, MYO1B, TCFL5, RLN3, KCNIP4, NOS1AP, CCDC69, TRPC4, CNTNAP2, CYB561D1, DHX57, RBBP6, PLEKHG6, PLPPR5, FAM218A, CD46, CUL9, CFAP77, FYB2, BDP1, SEMA3A, SEPTIN11, LMTK1, SERPING1, CEP85,
CREBBP, RARS2, HIGD1A, PNRC2, GABRA4, PRLR, RYR3, NDRG2, MIEF1, CNTN4, ADAMTS2, IPCEF1, RP1L1, TMC1, GNAS, ECHDC1, FMO9P, PAX6, CEP164, KALRN, GALNTL6, PCAT4, WWC1, DDX20, BCL2,
KIF16B, BCDIN3D, PTN, RPS6KA5, ADPGK, DNAH10, PDE6C, GRK5, SYCP1, PLXDC2, FRY, PRKAB2, MYRIP, SEC14L1, AADACL4, POLR1D, CENPM, FLNC, EYA2, ITPRID1, CCSER1, MAN2A1, TNFAIP8, KCNAB1, DAB1,
MAN1A1, DPYD, TSPAN2, STARD13, IL6, CRHR1, AARS1, PLA2R1, ARHGAP42, KANK4, MARCHF1, ASIP, RNF150, UBASH3B, ABCA4, OR7G1, MED27, EBF2, KCNJ6, SLC39A12, USH2A, BRD7, LNX1, PRICKLE2, SLC35B4,
AHCY, SLF2, SLC9A9, COL4A3, SH3BP5, GALNT18, ATRNL1, GRIK4, INIP, PGPEP1L, SYNPO2, BLTP3A, SYT14, NKAIN3, CNTN3, INKA2, CTNNA2, IQSEC1, STXBP6, CDHR3, AFAP1, VKORC1L1, FOXN3, PCDH7, KDM4C,
UBE2J2, PANX1, MCTP1, TRIM29, OLFM1, NAALADL2, AKAP12, CDKL1, EPAS1, IL12A, UBE2G2, FER, USP45, ADGRB3, SARDH, SSTR2, SRPK2, LOC100506944, GPR39, NRG2, TTC23L, TBC1D1, NEBL, ITGB3, PODXL,
PCNX2, CADPS, TLE1, LHFPL6, ERC1, GPM6A, GLIS1, PLEKHA2, LOC339666, SPART, RNF8, TANC1, SFSWAP, PTCHD4, GRID1, FYN, ZFYVE28, EXOG, CHN2, NETO1, GUCY2GP, PHLDB2, KCNJ15, MAML3, ZNF71,
ZNF415, SLC25A26, NPHP3-AS1, NCKAP5L, CACNG2, FANK1, CACNA2D3, MICU3, DHX32, CSMD3, GLIPR1, SV2B, DPY19L2, PLB1, LEMD3, CDK8, IL38, XPNPEP3, MYH15, BCKDHB, DGKH, CBFA2T3, FHIT, PACRG, MMP17,
FGD3, KRT76, THOC5, VAV2, COL19A1, ACER2, SIM1, TAFA4, ALPI, TFDP1, ZBTB16, PITRM1, IMPG1, ITPR2, WFS1, RNF13, AMBP, LMO7, CYRIB, HS2ST1, BMERB1, ST8SIA1, ING3, SDCCAG8, MED20,
PBX1, MATCAP2, TKT, MAPT, SULT2B1, MTSS1, ACOD1, RBM47, CFAP61, ODF1, SULF1, ANKRD44, SEMA6D, PTPRM, MS4A14, ERG, TTLL5, NSUN2, TRPC7, DRC8, LOC339529, GUCY1A2, AGBL1, KIN, CNGA3,
MITF, TNFRSF21, SPARCL1, TXNRD1, MIDN, GFRA1, WLS, SNTB1, SMAD7, RIMS2, ANKRD53, ZDHHC21, ASB4, APOLD1, L2HGDH, NR3C2, MEGF11, PRDM2, DNAH7, KRR1, HAPSTR1, SRI, B4GALT6, FOXO6, GRIA3,
FAM13A, RNF149, LRMDA, LMTK2, GABPB1, KLF12, MCTP2, SLC24A2, KCTD19, PLEKHG4, CDH13, OSBPL3, ABTB3, PAMR1, RPL3L, DHRS12, KIF5B, RPP30, PALLD, AFF3, ACACB, INMT-MINDY4, PCP4, SLC6A6, LOC339622,
ABI3BP, SAMD3, KCTD10, PROC, SYN3, CCDC88C, IFT25, NOL4, PDE11A, KIF13B, NFATC1, CLASP1, GASK1A, FOXP1, LVRN, LINC00466, TBC1D15, LRRC36, CNTN5, KCNJ9, SMARCA2, MED11, ZFHX2, LDB2, PARD3B,
LOC440704, ASCC3, AVEN, CTSD, OR51B5, ZNF521, ITGB8, SACK1H, APBB1IP, LOC100129345, ACOT13, CYFIP1, LMX1A, LOC100128242, SLC7A2, CAMTA1, INTS9, CDKN2D, ELP4, AAMDC, LRRC42, BMAL1, MICOS10, AK5, MYO7B,
NRG3, PLIN3, STON1, FOXP2, SNX10, GET3, TGIF1, ECT2L, SAP30L, KAT14, PDE1C, CDA, AMPH, GRIN2B, LPAR1, ALK, CDH20, IRS2, VAV3, PTPRT, KCTD15, NEO1, THRB, NRG1, DIO1,
HAS3, HAGH, PLEKHG5, NT5DC4, NKAIN2, C5orf46, DNASE2B, GCSAML, SORL1, PNLDC1, TLE4, ALOX12B, MOB3A, KCND3, OPRM1, DGKE, SBF2, DICER1, RBBP5, TMEM108, ARHGAP8, PDYN, LOC100507175, PNPLA1, TAF15,
TM4SF4, C5orf63, SNX25, MYO18B, PYHIN1, PIGN, DTD1, EPB41L2, TBC1D22A, LRBA, ADAMTS15, KRI1, TTLL11, SH3BGR, FAM20A, LOC100505474, ARVCF, ANKRD40CL, COL22A1, JAKMIP1, KDM3A, TMEM181, SPAG9, LOC100289495, CDH5,
JAM3, LRP1B, NUP85, DMAC2L, CDH23, SLC14A2, RFTN2, C10orf105, PDE8B, LYST, ARHGAP22, SLC14A1, MRPS18A, CMKLR2, SIPA1L2, ERBB4, SIRPA, RSPO2, COBL, SLC1A3, SYN2, TRAF3IP2-AS1, CHCHD5, TSPAN18, SLC39A10,
ATP10A, NPTN, SOX5, PAX7, KCNQ5, CXCR6, SUMO3, C11orf24, MEIS2, KCNN2, TMTC1, DIPK1C, SPIDR, LUZP2, LILRB4, KIAA1614, SRGAP3, SIK3, PTPN5, COL13A1, KRT81, EYA4, GNA14, GRM5, WDR86,
ISM1, MAP3K9, FBXO32, RELCH, BTG1, LRRC32, LMBR1, LINC00299, FRRS1L, LINC01630, PROX2, TRMT9B, CELF4, MYOM3, CERT1, DSCAML1, CLDN16, MRAP, SDK1, NGEF, IGSF21, LTBP1, SLC35F4, ZNF100, ELF1,
VGLL4, DGLUCY, ATG7, ANTXR1, STON1-GTF2A1L, CSRNP3, OSBPL10, MYH16, TSN, SEMA3E, PSMD9, RAB28, IPO7, LDLRAD1, CFAP91, ZNF417, BIK, PRICKLE1, PYROXD1, KIF13A, CATSPERB, ZNF610, GRHL2, TCOF1, HSD17B3,
UNC79, GYPC, PRKCB, PDCD6IP, SNX30, TYSND1, SMTNL2, KCNK16, DLGAP4, MMP24, OPALIN, ENPP5, SYNDIG1, STEAP1B, SYBU, PRKN, WRN, MATN2, CATSPERE, COL27A1, KCNB2, TOX3, WDR70, RANBP3, PCSK5,
LOXHD1, LRRN2, HHAT, LINC00290, NOM1, ALDH18A1, THSD7B, TMEM245, SYNPR, STK32C, NEDD9, DTNA, DNAH6, TLR7, WASF1, SUCLG2, CDC40, IRF4, FLJ39080, ABCC4, PDCL3, ANKRD31, GCLC, RASGEF1C, STAM2,
STKLD1, ELF3, LRRTM4, MYT1L, MTHFD1, SPATA18, NDFIP2, COL6A5, CSF1R, KIRREL3, SUGT1P3, HPD, NAALAD2, GRB10, NRP1, MSH6, RNF26, MAL, SAXO2, TRAPPC13, CEP55, TANGO2, CFAP251, KCNH7, PPP1R36,
MTCL1, ZGRF1, ATXN1, MCHR2, CACNB4, PPFIA2, LINC00548, MFRP, PHACTR3, IGF1R, ADCY8, TGFBR1, PPM1L, LOC100505835, ENDOD1, PRKCE, DLGAP2, CA12, NR5A2, TEX14, CASZ1, NEK2, ZNF365, MS4A4A, HIP1,
POGLUT1, RAI14, KCNQ1, DHX38, PIGK, SETD1B, TTF2, ROBO2, IP6K3, ADGRF5, ERMP1, FXR1, DENND1A, DAB2IP, QRICH2, CD22, CLN6, ANO5, SPN, RAMP1, DOCK4, PDGFD, LARP7, TRIM5, HLA-DPB1,
PTPRF, TRPM1, IGFBP1, HOXA-AS3, CMIP, RECQL, KDM4A, BTRC, IQCE, AKR1C3, ADARB2, STAP1, NCOR2, EFR3B, TBC1D14, ARHGEF7, ARID1B, TRAP1, ZNF418, SLC5A9, ATP8A2, LOC100288866, ARHGAP15, LOC643542, HOGA1,
SNX19, SLCO6A1, OCM, CCDC136, IL5RA, SLC46A2, TLN1, CLN8, TXNL4B, PICALM, CTBP2, ZNF385B, DBNDD1, INSR, EXOC2, GTF2E2, SLC2A13, GRM3, ADCY3, SPEF2, PANK1, DNAJC27-AS1, CHCHD3, PGM1, DNAJC27,
TOPAZ1, SPTLC3, SPRING1, VLDLR, ARHGAP10, RAP1GAP, CST5, SMAD3, C16orf46, DKK3, MAP3K21, CCDC73, MSI2, TTLL6, PADI1, NBEA, COTL1, NFIB, CKAP2, CECR2, ARHGAP31, CD9, CCDC14, VWA2, TRA2A,
PALD1, MYO1E, STPG2, SHROOM3, NEURL1, EPHB1, TPM2, F13A1, SH3PXD2A, CENPO, CHRM3, STK31, SCARB2, TNC, LOC100128398, SHC4, EFCAB11, MRPL46, MRPS11, ANKRD55, NLRP5, CD200R1L, DNAH11, RAD52, RPGRIP1L,
APCDD1, TTLL9, CYP39A1, ST6GAL1, KLHL12, OTOF, SLC35F1, VSX2, PLCB2, IL7R, ZNF606, LINC00303, POMC, RERGL, PGGT1B, FRMD4A, RABIF, VCAN, HP, SERPINB8, FSTL5, WNK1, LYPLAL1, EIF4ENIF1, CA10,
POU6F2, PDE1A, TMEM163, NLRC5, ANKRD20A8P, ATXN2L, CCDC112, PDE5A, CLHC1, TUFM, MEP1A, FBXL17, KCNK2, SEMA6C, JPT2, SHISA9, CACNA1E, EPRS1, NFAM1
